methylenetetrahydrofolate reductase (NADPH) activity
Rattus norvegicus, Gene Ontology annotations

Catalysis of the reaction: (6S)-5-methyl-5,6,7,8-tetrahydrofolate + NADP+ = (6R)-5,10-methylene-5,6,7,8-tetrahydrofolate + NADPH + H+.

Identifier: GO:0106313
Parent terms: is a methylenetetrahydrofolate reductase [NAD(P)H] activity
Aspect: molecular function
Evidence codes: IEA electronic annotation; ISO sequence orthology

Genes annotated directly (1):
- Mthfr (methylenetetrahydrofolate reductase): enables, IEA; ISO
